Organism: Sus scrofa
Source: Gene Ontology annotations
Aspect: molecular function
Evidence codes: IEA electronic annotation

Genes annotated directly (1):
- ASPDH: enables, IEA

GO term: L-aspartate dehydrogenase [NAD(P)+] activity
Catalysis of the reaction: Catalysis of the reaction: L-aspartate + NAD(P)+ + H2O = oxaloacetate + NH4+ + NADPH + H+.
Identifier: GO:0033735
Parent terms: is a amino-acid dehydrogenase [NAD(P)+] activity
